Module: M15.102 Prostanoids
Species: Homo sapiens
Database: BloodGen3 blood transcription modules
Module aggregate: A10
Method: co-expression across 16 blood transcriptome conditions

Genes (15):
ADGRE4P, ALOX15, CACNG6, CCL23, CLC, IDO1, IL5RA, OLIG1, OLIG2, PMP22, PRSS33, PTGDR2, SIGLEC8, SLC29A1, SMPD3
